Organism: Homo sapiens
Source: ChEA3 tissue library, brain
Content: genes co-expressed with the factor in samples of this tissue

Co-expressed genes (300):
NEFH FXYD7 PLD4 MAP7D2 LINGO4 SDR16C5 SLC25A48 IFITM10 C5orf63 RAB12 MTND4P12 RP11-486A14.1 YIPF4 SNCG SNX10 SUSD2 HSPB7 HSPB6 RP11-331G2.6 NEFHP1 AL354828.2 SLC18A3 SV2C CPNE6 FBXO2
CCDC92 RET LCMT2 TMEM233 LTBR RP5-1121H13.1 NCOA7 DPP6 DYNC1I1 ANKRD29 BEX5 MFSD6 NME7 GP1BB EML6 SYT3 ATAD3C PLEKHA3 PPM1K TMEM255A TTC39B RP11-217O12.1 VAMP1 RIMS2 ABTB3
SLITRK4 TMEM130 THY1 CEND1 SYNGR3 CCL5 MAP9 MTRNR2L4 KCNK3 CPEB3 CDIP1 INMT FAM43B PRSS3 TMEM179 TSPAN8 BUD13P1 RETREG1 SLC2A6 KLC1 MTRNR2L3 MARCHF2 SCN4B EPDR1 GBP1P1
TNFSF13B RP11-352E6.2 ACSL6 EHD3 MT-ND6 APOOL CEP126 ACHE FNDC10 NFIC BUB3 TUBA4A TNS1 MAP1LC3A APOL2 ZFYVE28 CLEC2L AP1M1 FLCN CALY KIAA1210 CD82 CABP7 GFOD1 TAPT1
GPX3 NUPR1 ATP2B3 PCNX2 TSPAN33 ATP5F1D UTS2 SLC1A7 FBXO44 AHNAK2 UCHL1 KIF21A NOS1AP CALCB BSCL2 ATP8A2 SCYL3 CCDC122 ECE2 TPD52L1 REEP1 CCNI2 CACNG2 CKMT1B RSPO4
KCNA1 CORO6 CDS1 CELF4 CAMK2G HTR2A NCEH1 VAMP2 SMIM10L2B MT-ND3 HEPACAM RP11-566K19.5 SSTR3 KCNJ6 KIF3A RASSF5 DISP2 ATP6V0A1 CHODL GPR155 GALNT9 TCEAL2 CCDC24 SLC6A3 PPM1N
EPB41L1 PPP1R12B DSEL RHBDD2 GNB5 MAP1LC3B PNMA3 LL0XNC01-16G2.1 KCNN3 VWA5B2 RCAN2 RIMKLA ALDH1A1 PAQR8 CHCHD10 OGDHL CALCA P2RX6 ARHGDIG SULT4A1 MT1X HSPA12A PLBD2 GOLGA7B CHST1
CACNA1A LYSMD2 CPLX1 CAMK2N2 ADAM23 BTNL9 TMEM59L CKMT1A NDRG4 IRF2BPL CHRNA4 MRAP2 PRUNE2 ATP6V0E2 FCHSD1 UBXN6 MT3 MAPRE3 CNNM2 RP11-113I24.1 TH SLC18A2 PDE4A FUT8 KCNC4
KLLN IGHVII-30-43 RAB3D VN1R93P GOLGA6L7 CHST12 KSR2 MT-ATP6 NABP1 ATP13A2 SLITRK5 GNAO1 RNF157 CPNE9 PNMA8B CDK5R2 SLC35F3 HS3ST1 CARMIL2 HSPB1 CLTB CMIP MCAM HIF3A XK
KRT222 SLC4A3 MTND1P23 OPRL1 MIGA1 TMEM151A RBFOX1 TMEM229B MTND2P28 PTPRN CLDN11 KLHL1 RAB3A SMIM10L2A LDHD MYH14 MT-CO2 ATP6V0B RP11-404K5.2 LPCAT4 YPEL3 GLRA3 PITHD1 SLC35D3 STAC2
STOML1 ENTPD3 MT-ND4L CPT1A TCEAL6 PAN3 B4GALT6 ME1 RESP18 CAMK1D PHOSPHO1 ADRA1D CPLX3 ATP1B1 RP11-38O23.4 KCNJ2 IHO1 MTATP6P1 HSPB8 FNDC4 SLC30A3 TAFA3 ATP6V1B2 FAM135B NALF1
TPRG1L GABRG2 ABHD12 CDKN2D SCN9A PDZD8 AC006509.7 TRPV2 SNAP91 SNPH KLK7 NAP1L2 BAP1 SMIM29 CAMTA1 PRNP RIC3 SGSM1 ELMOD1 PIANP ENO2 EGFL7 USP8 PDGFA LGI3

Transcription factor: CPEB1 (cytoplasmic polyadenylation element binding protein 1)
